Itpripl2
Mus musculus, miEAA, miRTarBase mature

microRNAs (10):
- mmu-miR-204-5p
- mmu-miR-211-5p
- mmu-miR-212-5p
- mmu-miR-329-3p
- mmu-miR-362-3p
- mmu-miR-466f-3p
- mmu-miR-466i-3p
- mmu-miR-466m-3p
- mmu-miR-466o-3p
- mmu-miR-466q
